# MP_DECREASED_IGM_LEVEL

Organism: Mus musculus
Source: MSigDB 2026.2.Mm, Mammalian Phenotype Ontology

less than normal immunoglobulin class M level

Members (111):
Adgrg3 Arhgef1 Arid3a Atp11c Batf Bcl10 Bcl6 Blm Blnk Bmi1 Btk Card11 Cd19 Cd207 Cd22 Cd28 Cd36 Cd4 Cd40 Cd6 Cd74 Cd79a Cd83 Cr2 Ctss
Cyld Dapp1 Dbnl Dclre1c Dock8 Dok1 Dusp22 Ebf1 Elmo1 Fcmr Fnip1 Gimap5 H2-Ab1 Hdac6 Hoxc4 Hr Hrh1 Icosl Ifng Ighm Ikzf3 Il15 Il17a Il2rg Il4
Il5ra Irf4 Jak3 Jchain Lig4 Lmbr1l Lpxn Lyn Malt1 Map3k14 Map4k3 Mark2 Mbl1 Mir155 Mtor Nfkb1 Nfkb2 Nfkbid Nipal3 Pax5 Pik3ap1 Pik3cd Pitx3 Plcg2 Polq
Pou2f2 Prkcb Prkd2 Prkdc Ptpn6 Pttg1 Rac2 Rag1 Rag2 Rasgrp1 Rel Rfx5 Rorc Rragc Ruvbl2 Sash3 Sfn Sh2d1a Sh2d3c Sh3bp2 Siglec1 Siglecg Skap2 Son Sppl2a
Stat6 Tlr7 Tnfrsf13b Tnfrsf13c Tnfsf13 Tnfsf13b Traf5 Vav2 Xrcc6 Zeb1 Zfp574

Exact source: MP:0001806
